Organism: Danio rerio
Source: FishEnrichr library Anatomy GeneRIF Predicted zscore
Set type: genes predicted for the term from their co-expression with genes already linked to it

Genes (30):
sparc, lum, lama5, wt1b, svep1, myo1cb, angptl2b, klf6a, dusp6, kank2, ltbp3, ahr2, mvp, angptl1a, trpv4, f3b, serpine1, col12a1a, urp1, cav1, foxc1b, smtnl2, add3a, heg1, notch1b,
wt1a, myo1ea, mmp2, ccdc80, acvrl1

Gene list: cardiac mesenchymal cell
